Structure: uv1
Species: Caenorhabditis elegans
Database: WormBase anatomy annotations
Description: uterine-vulval cell proximal to the vulva.
Identifier: WBbt:0006791
Parent terms: is a uterine-vulval cell

Genes expressed here (32):
- ags-3 (Activator of G protein signaling;TPR_REGION domain-containing protein;Tetratricopeptide repeat protein 28): WBPaper00040078
- dcar-1 (G-protein coupled receptors family 1 profile domain-containing protein): WBPaper00040441
- egl-38 (Paired box protein 5 homolog): WBPaper00028559; WBPaper00029055 | enriched, WBPaper00065841
- flp-11 (SPLDEEDFAPESPLQ-amide): WBPaper00024197; WBPaper00051053 | enriched, WBPaper00065841
- flp-22 (SPSAKWMRF-amide 3): WBPaper00024197
- gly-2 (Alpha-1,6-mannosylglycoprotein 6-beta-N-acetylglucosaminyltransferase): WBPaper00005377
- hid-1 (Protein HID1): WBPaper00037804
- hsp-43 (SHSP domain-containing protein): WBPaper00004245 | enriched, WBPaper00065841
- ida-1 (Receptor-type tyrosine-protein phosphatase-like ida-1): WBPaper00004433; WBPaper00006469; WBPaper00051053; 1 more
- kcc-2 (K+/Cl-Cotransporter): WBPaper00035082
- let-23 (Receptor tyrosine-protein kinase let-23;receptor protein-tyrosine kinase): WBPaper00003429
- lev-8 (AcetylCholine Receptor): WBPaper00025035
- lgc-55 (Ligand-Gated ion Channel): WBPaper00033406; WBPaper00050437
- lin-11 (Protein lin-11): WBPaper00003850 | enriched, WBPaper00065841
- mua-6 (Intermediate filament protein ifa-2): WBPaper00006210
- nhr-40 (Nuclear hormone receptor family member nhr-40): WBPaper00028428
- nhr-60 (Nuclear hormone receptor family member nhr-60): WBPaper00030774
- nlp-2 (Neuropeptide-Like Protein): WBPaper00059841 | enriched, WBPaper00065841
- nlp-7 (Neuropeptide-like protein 7): WBPaper00051053 | enriched, WBPaper00065841
- nud-1 (Nuclear migration protein nudC): WBPaper00004895
- ocr-2 (Ion transport domain-containing protein): WBPaper00028739 | enriched, WBPaper00065841
- ocr-4 (Ion transport domain-containing protein): WBPaper00050233
- sek-1 (Dual specificity mitogen-activated protein kinase kinase sek-1): WBPaper00005102
- smf-1 (NRAMP-like transporter smf-1): WBPaper00035485
- snt-1 (C2 domain-containing protein;Synaptotagmin-1): WBPaper00001750
- srb-6 (Serpentine receptor class beta-6): WBPaper00060815
- sri-5 (Serpentine Receptor, class H;Serpentine Receptor, class T): WBPaper00053510 | enriched, WBPaper00065841
- tdc-1 (Tyrosine decarboxylase): WBPaper00025096 | enriched, WBPaper00065841
- unc-11 (Phosphatidylinositol-binding clathrin assembly protein unc-11): WBPaper00003600
- unc-31 (Calcium-dependent secretion activator): WBPaper00030754; WBPaper00048469
- unc-64 (Syntaxin-1A homolog): WBPaper00003101; WBPaper00048469
- unc-73 (CRAL-TRIO domain-containing protein;DH domain-containing protein;Rho guanine nucleotide exchange factor 26;Triple functional domain protein): WBPaper00026785

Genes expressed here: WBPaper00048469 (16):
ben-1, egl-21, egl-3, maco-1, nsf-1, rab-3, rgef-1, shn-1, snb-1, syd-2, tbb-1, unc-10, unc-104, unc-108, unc-18, unc-57

Genes expressed here: enriched, WBPaper00065841 (191):
aak-1 aat-1 acox-1.1 aly-1 B0198.3 B0416.11 B0507.6 best-15 C01B10.3 C04C11.1 C05C9.3 C06G4.6 C07A12.18 C08F11.13 C09G9.5 C32F10.4 C34B4.3 C34F6.5 C34F6.7 C35B1.4 C46F2.1 C49C8.3 C50B8.5 C51E3.6 C53C11.2
cal-1 cfh-1 clc-6 cog-1 cpi-1 crb-3 ctdh-1 cyk-1 cysl-3 D1086.10 dis-3 dop-2 dpf-1 dpf-2 droe-8 dyrb-1 E04F6.6 efl-3 EGAP1.1 egl-13 F02D10.3 F11E6.8 F13B6.2 F13H10.9 F13H8.3
F14F7.5 F14F7.7 F15G9.5 F15H9.8 F18G5.6 F23H12.7 F26F12.5 F27D9.12 F31B9.3 F33D11.16 F37B4.10 F42G10.1 F43G6.4 F45E12.6 F49C12.2 F49C12.3 F49E12.8 F49H12.7 F54D1.6 F55A11.7 fbxa-72 flp-17 flp-19 flp-28 flp-34
flp-6 fut-8 gad-3 gar-2 gck-4 gly-12 gmap-2 gnrr-6 gnrr-7 gpa-4 H09G03.1 H16D19.5 hrg-14 ifa-4 ifb-1 igeg-2 ins-2 ins-3 ins-4 inx-10 itr-1 K02C4.5 K04G2.9 K07A1.13 K08D8.12
K08F4.12 K09D9.3 klf-3 lelo-3 let-522 lgc-36 linc-19 linc-45 lron-15 M01A8.1 M01G12.9 M02D8.2 M03A8.3 math-23 mfsd-10 mlt-9 mth-2 mtq-2 ndx-9 nhr-76 nlp-15 nlp-47 nmgp-1 npr-16 npr-27
nspg-13 nspg-14 nssp-24 nssp-66 nssp-8 nssp-84 octr-1 odd-2 pals-31 pcrg-1 pin-2 plc-2 pnc-2 pqn-16 pqn-62 prx-11 R03G8.3 R10E11.9 rnp-9 sdpn-1 sma-5 snb-2 snt-7 sox-2 sox-4
spex-3 sra-11 srd-55 srg-49 srlf-31 srp-8 srw-89 T01B6.1 T06G6.4 T08D10.3 T10E9.5 T13H5.1 T19D12.2 T23F4.2 T25B2.2 tag-180 tag-343 tra-3 ttm-2 ttr-34 twk-47 txt-9 unc-6 vab-23 Y10G11A.1
Y17G7B.8 Y37A1A.3 Y37D8A.16 Y41E3.18 Y45F10C.4 Y47G6A.5 Y54G2A.16 Y71H2AM.12 Y73B6A.16 Y73B6A.2 ZC449.8 zip-12 ZK1236.9 ZK353.10 ZK353.2 ZK662.6
